Gene set: 17638893-SuppTable5
Species: Homo sapiens
Database: Harmonizome dataset GeneSigDB Published Gene Signatures
Study: PMID:17638893
Link: http://genesigdb.org/genesigdb/signaturedetail.jsp?signatureId=17638893-SuppTable5
Set type: PubMedID
Association: gene-PubMedID associations by PubMedID of publication reporting gene signature
Measurement: association by data aggregation

Genes (71):
ANAPC11, ANAPC2, ANAPC4, ANAPC5, ATR, BAP1, CAPNS1, CD70, CDC25B, CDC34, CDC42, CDK2, CDK4, CDKN1A, CDKN2A, CDT1, CHMP1A, CKS2, CUL2, DCTN2, DDIT3, DHPS, EGFR, EP300, EREG,
FOSL1, GFER, GPS1, GPS2, HDGF, HOXC10, HRAS, IGFBP4, IL15, IL15RA, ING4, INSIG1, IRS2, KAT2B, MAD2L2, NCK2, NRAS, NRP1, NUDC, PA2G4, PCBP4, PCNA, PDS5B, PGF, PHB1,
PIN1, POLR3D, PPBP, PRDX1, RAB4B, RAP1A, RHOG, S100A11, S100A6, SART1, SASS6, SERTAD1, SKP2, SMARCB1, SPHK1, TGFA, TP53BP2, TRIAP1, TUSC2, TXNL4B, ZPR1
